# virion assembly

Organism: Macaca mulatta
Source: Gene Ontology annotations
Aspect: biological process
Evidence codes: IEA electronic annotation

A late phase of the viral life cycle during which all the components necessary for the formation of a mature virion collect at a particular site in the cell and the basic structure of the virus particle is formed.

Genes annotated directly: involved in, IEA (7):
APOE, BICD1, LOC114669717, RAB1A, RAB1B, TBC1D20, USP6NL

Further genes annotated to more specific terms (27):
VPS28, TM9SF1, VPS37A, TSG101, MVB12B, MVB12A, VPS4A, PDCD6IP, CHMP4C, A0A1D5QK65, CHMP2B, CHMP3, DDX6, VPS37B, CHMP4B, CHMP7, CHMP5, VPS4B, CHMP4A, CHMP6, SNTB2, PC, LRSAM1, A0A5F8A6J7, CHMP2A,
CHMP1B, VPS37C

Identifier: GO:0019068
Synonyms: viral assembly; viral particle assembly; virion assembly and maintenance; virion organization; virus assembly; virus particle assembly
Parent terms: is a viral process; part of viral life cycle
Child terms with annotated genes: viral genome packaging (2); viral budding (25)
